Organism: Danio rerio
Source: FishEnrichr library GO Biological Process GeneRIF Predicted zscore
Set type: genes predicted for the term from their co-expression with genes already linked to it

Genes (88):
jdp2b, ephb4b, wls, ephb4a, fgfr2, cav1, aspm, adgra2, tbx2b, jun, myh10, col18a1a, acvrl1, fbn3, cad, plod1a, heg1, jam3b, mmp14b, egfl7, creb3l2, epha4a, notch1b, flt4, serpinh1b,
selenon, smo, yap1, pdgfrb, gli2a, mmp2, cyp26b1, sulf1, hmcn2, akt2, wnt5b, ednraa, cdon, kdr, mdka, kank3, notch3, fn1a, hes1, mmp15b, wee1, sox7, prdm5, spry4, fermt2,
lamb1a, hey1, cdh2, boc, eng, fzd7a, sox9a, igf2bp1, ajuba, gpc4, s1pr1, crip2, cemip2, net1, amotl2a, slit3, gli2b, klf6a, frem1b, ehd1b, krt8, vclb, ccdc80, tgfb3, pdgfra,
foxc1b, nusap1, cdh5, tie1, dld, dusp6, ackr3b, ybx1, fgfr1a, foxc1a, sox18, itgb1a, flt1

Set: establishment of localization in cell (GO:0051649)
